Organism: Caenorhabditis elegans
Source: WormEnrichr library GO Cellular Component GeneRIF Predicted zscore
Set type: genes predicted for the term from their co-expression with genes already linked to it

Genes (200):
aap-1, apc-1, apc-17, aspm-1, athp-2, atl-1, atm-1, B0001.2, B0001.5, B0511.12, bath-11, bath-14, bath-21, bath-3, bath-34, bath-7, bltp-2, bmk-1, brf-1, btf-1, C06A5.3, C09D4.4, C16C8.21, C18H2.2, C24H12.4,
C27F2.7, C28A5.1, C30G12.6, C32D5.10, C37H5.5, C50F2.2, catp-8, cdk-11.1, citk-2, cku-70, clk-2, clsp-1, cyk-3, daf-15, dars-2, dcaf-1, dcr-1, ddb-1, ddx-19, dgk-4, dis-3, dog-1, dom-3, drh-3, duo-1,
duo-2, duo-3, ego-1, elpc-1, emb-5, eri-1, evl-14, F01G4.4, F13H8.2, F25G6.1, F52C6.3, F53F4.11, F54B3.1, F54D10.4, F55A3.6, F55A3.7, F55F8.2, F56G4.6, F57C9.4, F59H6.2, fbxa-117, fbxa-118, fbxa-193, fbxa-198, fbxa-203,
fcd-2, fnci-1, gcn-2, gei-6, gldr-2, gon-4, gro-1, heri-1, him-1, hrpk-2, htp-3, ints-2, ints-4, isw-1, jmjd-1.2, K05C4.4, K06B9.4, K10C3.5, klp-19, lars-1, let-363, let-716, lex-1, lin-49, lpd-7,
M162.9, mel-28, mes-3, mes-4, met-2, mog-7, mre-11, msh-5, msh-6, mtk-1, mtr-4, mut-7, nefr-1, nfi-1, nfx-1, nhr-249, nmy-2, nol-10, nol-58, nol-9, npp-10, npp-15, npp-21, npp-3, npp-6,
nrde-1, nucl-1, pole-1, polq-1, prp-3, puf-12, R02F2.7, R05D3.12, R119.1, R11D1.1, rad-50, rbd-1, rcq-5, rde-1, rgr-1, rha-2, rmh-1, rod-1, rpc-1, rpoa-2, rrf-3, rtel-1, scc-1, scc-3, set-5,
sftb-1, sin-3, smc-3, smc-4, smc-5, smc-6, smg-3, smgl-2, snpc-1.4, snpc-4, spd-5, spr-5, srfb-1, T07F8.1, T14B4.1, T26A5.2, taf-1, tag-151, tbcd-1, tbck-1, teg-4, thoc-2, tim-1, toe-1, tra-2,
trr-1, ttc-17, ubr-4, usp-48, utp-20, vps-8, W06A11.4, wrn-1, xnp-1, Y32B12B.2, Y37H2A.18, Y45F10D.7, Y50D4A.1, Y52B11A.10, Y57A10A.4, Y57A10A.7, Y61A9LA.10, Y71H2B.11, Y79H2A.4, ythc-2, zim-3, ZK1127.5, ztf-1, ztf-8, zyg-9

Gene list: nucleolus (GO:0005730)
